Organism: Homo sapiens
Source: Harmonizome dataset GeneRIF Biological Term Annotations
Set type: biological term
Association: gene-biological term associations from literature-supported statements describing functions of genes
Measurement: association by literature curation

Genes (13):
ESR1, ESR2, GABPB1, HCFC1, HOXA6, HOXA9, NFKB1, NPPB, PGR, PPARGC1A, PPRC1, RASD1, REN

Gene set: prc
